microRNA set: POMT1
Species: Homo sapiens
Database: miEAA, NPInter mature

microRNAs (5):
hsa-miR-143-3p hsa-miR-379-3p hsa-miR-4770 hsa-miR-489-3p hsa-miR-6088
